Disease: mitochondrial complex IV deficiency nuclear type 22
Species: Saccharomyces cerevisiae S288C
Database: Alliance of Genome Resources disease annotations
Description: A COX deficiency, benign infantile mitochondrial myopathy that has material basis in homozygous mutation in the COX16 gene on chromosome 14q24.2.
Identifier: DOID:0070507
Synonyms: MC4DN22
Parent terms: is a autosomal recessive disease; is a COX deficiency, benign infantile mitochondrial myopathy
Evidence codes: IEA electronic annotation

Associated genes (1):
- COX16 (Cox16p): implicated via orthology, IEA based on COX16 (Hsa)
